Pseudoachondroplasia
Homo sapiens, Enrichr library Rare Diseases GeneRIF Gene Lists

Set type: genes associated with a disease
Resource: https://www.ncbi.nlm.nih.gov/gene/about-generif

Genes (13):
COMP, SLC26A2, ACAN, COL9A1, TGFB1, MATN1, COL9A3, FGFR3, ITGB3, MATN3, COL2A1, ITGAV, CD47
